Organism: Homo sapiens
Source: miEAA, miRWalk GO mature

microRNAs (23):
hsa-miR-16-5p hsa-miR-26b-5p hsa-miR-204-5p hsa-miR-30a-5p hsa-miR-409-3p hsa-miR-15b-5p hsa-miR-148b-3p hsa-miR-1-3p hsa-miR-186-5p hsa-miR-335-5p hsa-miR-124-3p hsa-miR-196a-5p hsa-miR-122-5p hsa-miR-21-5p hsa-miR-92a-3p hsa-miR-128-3p hsa-miR-15a-5p hsa-miR-193b-3p hsa-miR-19a-3p hsa-miR-155-5p hsa-miR-29b-3p hsa-miR-221-3p hsa-miR-203a-3p

microRNA set: GO0045080 positive regulation of chemokine biosynthetic process
